Transcription factor: NFATC3 (nuclear factor of activated T cells 3)
Species: Homo sapiens
Database: ChEA3 tissue library, retina
Content: genes co-expressed with the factor in samples of this tissue

Co-expressed genes (300):
DENND4A, CHD9, RALGAPA1, WDR7, ANKRD12, TRAPPC8, ZNF91, TTBK2, CEP192, SCAPER, LYST, BBS9, ZNF544, GAN, SFMBT2, SNX29, CFAP47, MAP3K1, USH2A, VWA8, ZNF782, CAMSAP1, ARK2N, CEP112, LIFR,
AGTPBP1, YPEL2, PNRC1, ZNF800, PDE8A, RIMS2, PCDH15, ZNF880, THSD7B, HECTD1, SV2B, FMN1, FAM169A, FSBP, SLC4A7, CCDC7, PARGP1, TNRC6B, ITPR2, GUCY2F, LMTK2, SLC4A10, RAD54B, ULK4, HERC1,
DMD, WDR20, SYDE2, BRWD1, UNC13B, HIPK3, LRRC37A15P, CNKSR2, RIMS1, ADAMTS17, FAM171B, DYRK1A, AIPL1, EXOC6, DNAAF11, MGA, DISC1, EML6, ANO2, CATSPERT, ABCA10, GALK2, PRELID2, BRD10, LRRC49,
DGKE, PDE6A, PHLPP2, HTR4, RBP3, RGS9, PRKD3, WNK3, FGD4, CACNA1F, RP11-849F2.7, GUCA1B, TULP4, CCSER1, DNAH7, ZNF543, NKAPL, MINAR1, HOOK1, GUCY2D, AQP4, AL356053.1, ZC3H6, PLA2G12B, ARHGAP12,
ATF7IP2, RP4-791K14.2, RASSF2, ARFGEF1, CFAP43, TJP2, SIPA1L2, TIGD4, KIF16B, CLEC16A, ZNF236, ZNF564, RMC1, ZNF780B, CDK13, STPG2, PARG, DENND5B, SLC9A6, SSX2IP, TTC39C, TCF20, PRPH2, WDR47, SPATA7,
MLH3, ACOX1, CPEB3, BANP, IGSF11, CADM2, MTMR7, CD47, GABRA1, NKIRAS1, CHD6, THSD1, OXR1, DDB1, PRKAA2, SNRK, IMPG1, LRRC39, LHFPL3, KIAA0513, DPY19L1P1, MYO9A, ARL13B, KCNA5, PDE6B,
GNB1, PCCA, GLUL, TMEM215, DLG4, LRRC8B, ARHGAP5, CNGA1, BRAF, FSCN2, GAD1, MTUS1, EGF, KLHL8, KCNV2, FBXL17, RP11-403I13.4, HSPA4L, RP3-400B16.2, TMED4, SYNE2, KRT8P46, ZBTB46, ELOVL4, ACSL6,
SCAF8, TF, KCNH5, SYNE1, ZNF805, VPS13D, MTMR9, RP11-231C14.6, USP32, ABCD2, ABCA4, ELSPBP1, GAD2, ZPBP, AHI1, CNTN4, OMA1, DOK6, KRABD2, WBP2NL, XIAP, TIAM1, STX3, CHRM4, HEATR5B,
SLC25A25, ROM1, PLEKHM3, LRIT1, RP11-582E3.4, CSPP1, PLCH2, MYO3A, SPP1, SERINC4, GPR160, CEACAM16, RGPD8, MAN1A2, TRAJ44, GABRG1, RORA, HYCC2, TMEM196, EYS, GPR179, SLC1A2, PLCXD2, UBE3A, OR5P3,
KRT222, ZNF407, TMEM232, CDKL4, GPR37, ZNF578, FABP12, CDH12, JAK2, ELMOD1, CNNM4, C1orf141, ZNF791, PPP2R2B, LNP1, EML5, FRMPD1, TRAJ38, RBSN, AFTPH, RNF170, USH1C, GPM6B, SETD3, OR3A2,
LPGAT1, TMEM237, ZNF808, SAG, WDR17, TRPC1, DGKI, SYP, KLHL34, SOWAHA, PPP3R1, HAPSTR1, RD3L, FBXO34, UBR3, ZNF516, CREBRF, CCDC146, MNDA, NSFP1, SPHKAP, AMFR, TRDN, CA2, TNRC6C,
SPON1, CCSAP, SWT1, NRL, CASP8AP2, TRPV1, CTNNA2, TMCC1, ZNF609, SYNPR, AC007389.1, ZRANB1, EPB41L5, PAIP2B, HACE1, AC011330.5, BBS7, ZNF625, KLHL11, VPS37A, DPY19L2P2, QRICH2, SENP6, FRMPD2, TMEM67
